Gene set: peroxisomal transport
Species: Homo sapiens
Database: Harmonizome dataset GO Biological Process Annotations
Description: Transport of substances into, out of or within a peroxisome, a small, membrane-bounded organelle that uses dioxygen (O2) to oxidize organic molecules. (Gene Ontology, GO_0043574)
Link: http://amigo.geneontology.org/amigo/term/GO:0043574
Set type: biological process
Association: gene-biological process associations from curated gene annotations
Measurement: association by literature curation

Genes (17):
- ABCD1 (ATP binding cassette subfamily D member 1)
- LONP2 (lon peptidase 2, peroxisomal)
- PEX1 (peroxisomal biogenesis factor 1)
- PEX10 (peroxisomal biogenesis factor 10)
- PEX12 (peroxisomal biogenesis factor 12)
- PEX14 (peroxisomal biogenesis factor 14)
- PEX16 (peroxisomal biogenesis factor 16)
- PEX19 (peroxisomal biogenesis factor 19)
- PEX2 (peroxisomal biogenesis factor 2)
- PEX26 (peroxisomal biogenesis factor 26)
- PEX3 (peroxisomal biogenesis factor 3)
- PEX5 (peroxisomal biogenesis factor 5)
- PEX5L (peroxisomal biogenesis factor 5 like)
- PEX6 (peroxisomal biogenesis factor 6)
- PEX7 (peroxisomal biogenesis factor 7)
- RAB8B (RAB8B, member RAS oncogene family)
- ZFAND6 (zinc finger AN1-type containing 6)
